Organism: Homo sapiens
Source: GenCC gene-disease validity submissions

Genes (1):
- ZNF687 (zinc finger protein 687): limited (autosomal dominant, Ambry Genetics); limited (unknown, Labcorp Genetics (formerly Invitae)) PMID:207220 PMID:251432; strong (autosomal dominant, PanelApp Australia) PMID:26849110 PMID:29493781

Disease: Paget disease of bone 6
Identifier: MONDO:0014792
